Shu complex
Sus scrofa, Gene Ontology annotations

A protein complex involved in error-free DNA post-replication repair (PRR). In Saccharomyces cerevisiae the complex contains Csm2p, Psy3p, Shu1p, and Shu2p.

Identifier: GO:0097196
Parent terms: is a protein-containing complex
Aspect: cellular component
Evidence codes: IBA biological aspect of ancestor; IEA electronic annotation

Genes annotated directly (3):
- ZSWIM7 (zinc finger SWIM-type containing 7): part of, IBA; IEA
- SPIDR (scaffold protein involved in DNA repair): part of, IEA
- SWSAP1 (SWIM-type zinc finger 7 associated protein 1): part of, IBA
